microRNA set: GO0009791 post embryonic development
Species: Rattus norvegicus
Database: miEAA, miRWalk GO mature

microRNAs (9):
rno-miR-1-3p rno-miR-132-3p rno-miR-145-5p rno-miR-15b-5p rno-miR-16-5p rno-miR-221-3p rno-miR-222-3p rno-miR-494-3p rno-miR-499-5p
